Signalling to ERKs
Homo sapiens, miEAA, miRPathDB Reactome mature

microRNAs (36):
- hsa-miR-1255a
- hsa-miR-1255b-5p
- hsa-miR-125a-5p
- hsa-miR-126-3p
- hsa-miR-1268a
- hsa-miR-1268b
- hsa-miR-143-3p
- hsa-miR-181a-5p
- hsa-miR-186-5p
- hsa-miR-200a-3p
- hsa-miR-200b-3p
- hsa-miR-200c-3p
- hsa-miR-203a-5p
- hsa-miR-206
- hsa-miR-214-3p
- hsa-miR-218-1-3p
- hsa-miR-27a-3p
- hsa-miR-31-3p
- hsa-miR-3134
- hsa-miR-371b-3p
- hsa-miR-376c-3p
- hsa-miR-423-3p
- hsa-miR-429
- hsa-miR-433-3p
- hsa-miR-4632-3p
- hsa-miR-483-3p
- hsa-miR-541-5p
- hsa-miR-543
- hsa-miR-548b-3p
- hsa-miR-550a-3p
- hsa-miR-585-3p
- hsa-miR-622
- hsa-miR-668-3p
- hsa-miR-6744-5p
- hsa-miR-6757-3p
- hsa-miR-9-3p
